calcium activated cation channel activity (GO:0005227)
Homo sapiens, miEAA, GO Annotations indirect mature

microRNAs (94):
- hsa-miR-1278
- hsa-miR-1225-3p
- hsa-miR-6877-5p
- hsa-miR-6781-5p
- hsa-miR-296-3p
- hsa-miR-7110-5p
- hsa-miR-1245a
- hsa-miR-5787
- hsa-miR-6780a-5p
- hsa-miR-4434
- hsa-miR-124-3p
- hsa-miR-7106-5p
- hsa-miR-6799-5p
- hsa-miR-3689c
- hsa-miR-4516
- hsa-miR-4728-5p
- hsa-miR-6873-5p
- hsa-miR-1233-3p
- hsa-miR-1236-5p
- hsa-miR-596
- hsa-miR-2355-5p
- hsa-miR-6883-5p
- hsa-miR-6878-5p
- hsa-let-7a-5p
- hsa-miR-4319
- hsa-miR-6760-5p
- hsa-miR-6732-5p
- hsa-miR-762
- hsa-miR-1911-5p
- hsa-miR-1-3p
- hsa-miR-4418
- hsa-miR-125a-5p
- hsa-miR-218-5p
- hsa-miR-6081
- hsa-miR-509-5p
- hsa-miR-6752-5p
- hsa-miR-4739
- hsa-miR-6807-3p
- hsa-miR-7976
- hsa-miR-3192-5p
- hsa-miR-4765
- hsa-miR-1273h-5p
- hsa-miR-30b-3p
- hsa-miR-4508
- hsa-miR-381-3p
- hsa-miR-1227-3p
- hsa-miR-664b-3p
- hsa-miR-10a-5p
- hsa-miR-5001-5p
- hsa-miR-6757-5p
- hsa-miR-3202
- hsa-miR-6779-3p
- hsa-miR-579-3p
- hsa-miR-509-3-5p
- hsa-miR-4492
- hsa-miR-5197-3p
- hsa-miR-6133
- hsa-miR-125b-5p
- hsa-miR-3689b-3p
- hsa-miR-631
- hsa-miR-6779-5p
- hsa-miR-4779
- hsa-miR-765
- hsa-miR-5703
- hsa-miR-149-3p
- hsa-miR-6842-5p
- hsa-miR-192-5p
- hsa-let-7b-5p
- hsa-miR-6127
- hsa-miR-182-5p
- hsa-miR-6785-5p
- hsa-miR-217-5p
- hsa-miR-1253
- hsa-miR-6129
- hsa-miR-335-5p
- hsa-miR-15b-5p
- hsa-miR-6784-5p
- hsa-miR-3908
- hsa-miR-500b-3p
- hsa-miR-324-5p
- hsa-miR-6130
- hsa-miR-4505
- hsa-miR-3661
- hsa-miR-185-3p
- hsa-miR-3689a-3p
- hsa-miR-665
- hsa-miR-6840-3p
- hsa-miR-3620-3p
- hsa-miR-6797-5p
- hsa-miR-1249-5p
- hsa-miR-4510
- hsa-miR-8079
- hsa-miR-4498
- hsa-miR-615-3p
